# formate-tetrahydrofolate ligase activity

Organism: Candida dubliniensis CD36
Source: Gene Ontology annotations
Aspect: molecular function
Evidence codes: IEA electronic annotation

Catalysis of the reaction: ATP + formate + tetrahydrofolate = ADP + phosphate + 10-formyltetrahydrofolate.

Genes annotated directly (1):
- MIS12 (Mis12p): enables, IEA

Identifier: GO:0004329
Synonyms: 10-formyl-THF synthetase activity
Parent terms: is a ligase activity, forming carbon-nitrogen bonds
